Phenotype: spasticity
Species: Mus musculus
Database: Mouse Genome Informatics, Mammalian Phenotype annotations of single-gene genotypes
Description: a motor disorder characterized by a velocity-dependent increase in tonic stretch reflexes with increased muscle tone, exaggerated (hyperexcitable) tendon reflexes and increased resistance to stretch
Identifier: MP:0012051
Parent terms: is a abnormal voluntary movement

Genes whose perturbation gives this phenotype (9):
- Ankfy1 (ankyrin repeat and FYVE domain containing 1): Ankfy1<Gt(RRE069)Byg>/Ankfy1<+> PMID:28588446
- Dnajc11 (DnaJ heat shock protein family (Hsp40) member C11): Dnajc11<spc>/Dnajc11<spc> PMID:25111180
- Gbe1 (1,4-alpha-glucan branching enzyme 1): Gbe1<tm2.1Hoa>/Gbe1<tm2.1Hoa> PMID:26385640
- Hspd1 (heat shock protein 1 (chaperonin)): Hspd1<Gt(OST171441)Lex>/Hspd1<+> PMID:23466696
- Mdga2 (MAM domain containing glycosylphosphatidylinositol anchor 2): Mdga2<Tg(Prnp-PFN1*G118V)838Kiaei>/Mdga2<+> PMID:28040732
- Pmp22 (peripheral myelin protein 22): Pmp22<Tr-2J>/Pmp22<+>
- Reep1 (receptor accessory protein 1): Reep1<Gt(OST398247)Tigm>/Reep1<Gt(OST398247)Tigm> PMID:27638887
- Tardbp (TAR DNA binding protein): Tardbp<tm3.1Ckjs>/Tardbp<+> PMID:31964415
- Ubap1 (ubiquitin-associated protein 1): Ubap1<em1Yta>/Ubap1<+> PMID:35962060
